# Adgrf5

Organism: Mus musculus
Source: miEAA, miRTarBase mature

microRNAs (4):
- mmu-miR-1897-3p
- mmu-miR-409-3p
- mmu-miR-684
- mmu-miR-712-5p
